Set: rna polymerase iii transcription factor complex
Species: Homo sapiens
Database: Harmonizome dataset COMPARTMENTS Curated Protein Localization Evidence Scores
Description: A transcription factor complex that acts at promoters of genes transcribed by RNA polymerase III. (Gene Ontology, GO_0090576)
Set type: cellular component
Association: protein-cellular component associations by integrating evidence from manual literature curation
Measurement: association by literature curation

Genes (7):
- BRF1 (BRF1 general transcription factor IIIB subunit)
- GTF3C1 (general transcription factor IIIC subunit 1)
- GTF3C6 (general transcription factor IIIC subunit 6)
- GTF3C5 (general transcription factor IIIC subunit 5)
- GTF3C4 (general transcription factor IIIC subunit 4)
- GTF3C3 (general transcription factor IIIC subunit 3)
- GTF3C2 (general transcription factor IIIC subunit 2)
